Organism: Xenopus laevis
Source: Gene Ontology annotations
Aspect: molecular function
Evidence codes: IEA electronic annotation; ISS sequence or structural similarity

Genes annotated directly (4):
- xrn1.S (5'-3' exoribonuclease 1 S homeolog): enables, IEA
- xrn1.L (5'-3' exoribonuclease 1 L homeolog): enables, IEA
- pld3.L (phospholipase D family member 3 L homeolog): enables, ISS
- xrn2.L (5'-3' exoribonuclease 2 L homeolog): enables, IEA

GO term: 5'-3' RNA exonuclease activity
Catalysis of the sequential cleavage of mononucleotides from a free 5' terminus of an RNA molecule.
Identifier: GO:0004534
Synonyms: 5'-3' exoribonuclease activity
Parent terms: is a 5'-3' exonuclease activity; is a RNA exonuclease activity, producing 5'-phosphomonoesters
